# SRP54

Organism: Homo sapiens
Source: miEAA, miRTarBase mature

microRNAs (11):
- hsa-miR-1253
- hsa-miR-3161
- hsa-miR-409-3p
- hsa-miR-423-5p
- hsa-miR-451b
- hsa-miR-4649-5p
- hsa-miR-4767
- hsa-miR-6076
- hsa-miR-651-3p
- hsa-miR-6729-5p
- hsa-miR-6797-3p
